# CD4-positive, alpha-beta T cell lineage commitment

Organism: Sus scrofa
Source: Gene Ontology annotations
Aspect: biological process
Evidence codes: IEA electronic annotation; ISS sequence or structural similarity

The process in which an immature T cell becomes committed to becoming a CD4-positive, alpha-beta T cell.

Genes annotated directly (2):
- TOX (thymocyte selection associated high mobility group box): involved in, IEA
- CTSV (cathepsin V): involved in, ISS

Further genes annotated to more specific terms (10):
- SLAMF6 (SLAM family member 6)
- BATF (basic leucine zipper ATF-like transcription factor)
- IRF4 (interferon regulatory factor 4)
- STAT3 (signal transducer and activator of transcription 3)
- IL6R (interleukin 6 receptor)
- SPN (sialophorin)
- LY9 (lymphocyte antigen 9)
- TBX21 (T-box transcription factor 21)
- MTOR (mechanistic target of rapamycin kinase)
- IL6 (interleukin 6)

Identifier: GO:0043373
Synonyms: CD4-positive, alpha-beta T lymphocyte lineage commitment; CD4-positive, alpha-beta T-cell lineage commitment; CD4-positive, alpha-beta T-lymphocyte lineage commitment
Parent terms: is a alpha-beta T cell lineage commitment; is a CD4-positive or CD8-positive, alpha-beta T cell lineage commitment; part of CD4-positive, alpha-beta T cell differentiation
Child terms with annotated genes: T-helper cell lineage commitment (10); CD4-positive, CD25-positive, alpha-beta regulatory T cell lineage commitment (1)
